Ohdo syndrome
Drosophila melanogaster, Alliance of Genome Resources disease annotations

A syndrome that is characterized by blepharophimosis, ptosis, dental hypoplasia, hearing impairment and intellectual disability.

Identifier: DOID:0060289
Synonyms: Blepharophimosis Syndrome Ohdo Type; mental retardation, congenital heart disease, blepharophimosis, blepharoptosis and hypoplastic teeth; Ohdo Blepharophimosis syndrome; Ohdo-Madokoro-Sonoda syndrome; tetra-amelia, ectodermal dysplasia, and lacrimal duct abnormality
Parent terms: is a ptosis; is a blepharophimosis; is a intellectual disability; is a congenital heart disease; is a ectodermal dysplasia; is a syndrome; is a Ectromelia
Child terms with annotated genes: Ohdo syndrome, SBBYS variant (1)
Evidence codes: IEA electronic annotation

Associated genes (1):
- kto (kohtalo): implicated via orthology, IEA based on MED12 (Hsa)

Further genes annotated to more specific terms (1):
- enok (enoki mushroom)
